Organism: Nakaseomyces glabratus CBS 138
Source: Gene Ontology annotations
Aspect: biological process
Evidence codes: IEA electronic annotation

Genes annotated directly: acts upstream of or within, IEA (8):
CAGL0B03707g, CAGL0D01716g, CAGL0D01738g, CAGL0F00451g, CAGL0I07645g, CAGL0L02673g, CAGL0L07348g, CAGL0M03575g

Further genes annotated to more specific terms (6):
CAGL0D04862g CAGL0I02222g CAGL0J08030g CAGL0L11198g CAGL0D04466g CAGL0I03410g

GO term: DNA strand elongation involved in DNA replication
The process in which an existing DNA strand is extended by activities including the addition of nucleotides to the 3' end of the strand, complementary to an existing template, as part of DNA replication.
Identifier: GO:0006271
Synonyms: DNA replication elongation
Parent terms: is a DNA strand elongation; part of DNA-templated DNA replication
Child terms with annotated genes: leading strand elongation (1); lagging strand elongation (5); DNA strand elongation involved in cell cycle DNA replication (5)
